Organism: Homo sapiens
Source: DSigDB
Evidence: kinase inhibitor profiling, Roche panel

Targets (5):
- CDK8 (cyclin dependent kinase 8): Ki 1.0 nM
- CSF1R (colony stimulating factor 1 receptor): Ki 7.94328 nM
- FLT4 (fms related receptor tyrosine kinase 4): Ki 10.0 nM
- KDR (kinase insert domain receptor): Ki 7.94328 nM
- PDGFRB (platelet derived growth factor receptor beta): Ki 3.98107 nM

Compound: Linifanib
